microRNA set: RAB11B
Species: Homo sapiens
Database: miEAA, miRTarBase mature

microRNAs (73):
hsa-miR-1237-5p hsa-miR-1286 hsa-miR-132-5p hsa-miR-1321 hsa-miR-1343-5p hsa-miR-139-3p hsa-miR-149-3p hsa-miR-1908-5p hsa-miR-1913 hsa-miR-216b-3p hsa-miR-217-5p hsa-miR-25-5p hsa-miR-3150a-3p hsa-miR-3175 hsa-miR-3178 hsa-miR-3180 hsa-miR-3180-3p hsa-miR-3180-5p hsa-miR-3191-3p hsa-miR-3196 hsa-miR-324-3p hsa-miR-3940-3p hsa-miR-4270 hsa-miR-4418 hsa-miR-4441
hsa-miR-4485-5p hsa-miR-4488 hsa-miR-4524a-3p hsa-miR-455-3p hsa-miR-4697-5p hsa-miR-4713-5p hsa-miR-4716-3p hsa-miR-4722-5p hsa-miR-4728-5p hsa-miR-4739 hsa-miR-4756-5p hsa-miR-4763-5p hsa-miR-4767 hsa-miR-4779 hsa-miR-509-3-5p hsa-miR-509-5p hsa-miR-520a-5p hsa-miR-525-5p hsa-miR-615-5p hsa-miR-629-3p hsa-miR-6499-3p hsa-miR-6516-5p hsa-miR-658 hsa-miR-663a hsa-miR-6731-5p
hsa-miR-6754-5p hsa-miR-6763-5p hsa-miR-6785-5p hsa-miR-6787-5p hsa-miR-6794-5p hsa-miR-6795-5p hsa-miR-6807-3p hsa-miR-6807-5p hsa-miR-6815-3p hsa-miR-6816-5p hsa-miR-6821-5p hsa-miR-6825-5p hsa-miR-6847-5p hsa-miR-6867-3p hsa-miR-6877-5p hsa-miR-6883-5p hsa-miR-6887-5p hsa-miR-7154-3p hsa-miR-7845-5p hsa-miR-8085 hsa-miR-873-5p hsa-miR-92b-5p hsa-miR-939-5p
